# DNA nucleotidylexotransferase activity

Organism: Mus musculus
Source: Gene Ontology annotations
Aspect: molecular function
Evidence codes: IBA biological aspect of ancestor; IDA direct assay; IEA electronic annotation; ISO sequence orthology

Catalysis of the reaction: deoxynucleoside triphosphate + DNA(n) = diphosphate + DNA(n+1); template-independent extension of the 3'-end of a DNA strand by one nucleotide at a time.

Genes annotated directly (1):
- Dntt (deoxynucleotidyltransferase, terminal): enables, IDA PMID:8464703; IEA; IBA; ISO

Identifier: GO:0003912
Parent terms: is a DNA polymerase activity
